# Bone marrow_CT2_hemopoietic stem cell

Organism: Homo sapiens
Source: Harmonizome dataset HuBMAP ASCT+B Annotations
Set type: cell type
Association: gene-cell type associations from curated genetic association studies
Measurement: association by various assays and literature curation

Genes (16):
AVP, BEX1, CD14, CD19, CD2, CD34, CD38, CRHBP, FCGR3B, GYPA, HLF, MLLT3, NCAM1, NPR3, PROM1, THY1

Link: http://purl.obolibrary.org/obo/CL_0000037
